GLIS2 (GLIS family zinc finger 2)
Homo sapiens, ChEA3 tissue library, hematopoietic

Content: genes co-expressed with the factor in samples of this tissue

Co-expressed genes (300):
CHPF FN1 SERPINH1 COL1A2 FKBP10 LTBP2 MRGPRF HOXC10 RCN3 GAS6 FSTL1 MRC2 HRCT1 FNDC4 GPC1 MXRA8 EFEMP2 TPM2 COL1A1 AMOTL2 COL16A1 GNG12 CEP170B PLXNA1 HTRA1
IGFBP6 WNT5B PCOLCE CD151 MFGE8 COPZ2 CD248 FBN1 LOXL1 CNOT12 SERPINE2 SPARC FLNC VASN STC2 RPS6KA2 ISLR ITGB5 PDLIM4 CAV1 NFE2L1 TMEM54 THY1 CAVIN1 NXPH4
IRX2-DT TBX15 NIBAN2 SPOCK1 MMP2 LAMC1 VEGFC TGFBI SLC1A1 CCN1 PCBP4 CCDC80 EFEMP1 ADAMTS5 CBARP COL5A2 BGN B3GNT9 LURAP1L AGRN PCDHGA4 ARHGEF25 CEMIP IGFBP3 COL6A1
CLIC4 AP1S1 FAP FIBIN RP11-834C11.12 CDC42EP1 MMP14 COL5A1 ERRFI1 SERPINE1 SNX7 DVL1 CCN4 LOXL2 LOX SIX5 SNPH CLMP PLOD1 FOXD1 COL3A1 ADAMTS12 MEDAG NBL1 SCARA3
NDST1 TRNP1 ITGA11 COL6A2 TSPAN4 ARMCX2 HSPG2 PDGFRB SH3PXD2B CDH11 TIMP2 SCARF2 ITGB1 SIX2 ITGBL1 THBS2 NTM RGMB CRLF1 ADAM12 SEMA3F COL12A1 CTXN1 PEA15 DDR2
POSTN KCNMA1 PLAU MYO1B ADAMTS1 LPAR1 CAVIN3 TNFRSF12A SLC39A7 PCGF2 SYT7 QSOX1 PACSIN3 ZCCHC24 HSPB6 PPIC SEPTIN10 KRTAP1-5 WLS BDKRB2 KRT34 DKK3 TMEM171 PCDHGA2 PRRX2
VPS37D VEGFA LOXL4 SHC1 SGCD MTSS2 GALNT5 HEPH CHAC1 LRP1 CALD1 FHOD3 PFN2 OLFML3 TMEM47 EPAS1 COL5A3 CCN2 LAMB2 NACC1 SLC4A2 EXT1 ANTXR1 PCDHGA12 SYDE1
PCDH18 TWIST2 MEIS3P1 IQCJ-SCHIP1 CTC-360G5.8 HOXC9 P3H3 CERCAM COXFA4L2 ALDH1L2 IFNWP19 PPP1R3C LUM HOXD8 RAB11FIP5 KIRREL1 TUBB3 FZD2 EPB41L1 PTX3 ARHGAP39 PEDS1-UBE2V1 KDELR2 BOK SEMA3C
CA12 EHD2 SDF4 CRABP2 MYOF COL4A2 TIMP1 NT5E TRAM2 SSC5D ENG NCS1 GIPC1 ADAMTSL1 ZBTB45P2 DCN SERINC2 TGM2 KLC2 HMGA1P1 CD276 EMILIN1 PCDHGC5 MXRA7 ACTN4
TEAD1 EVA1A NQO1 ANGPTL2 TBX18 NTN4 HDLBP TIMP3 NNMT PAMR1 GJD3 ABI3BP GLIS1 HSPB7 UNC5B HSPB8 CCNO PSAT1 SOX9 NLGN2 KRT33B PERM1 DPYSL3 HEG1 RP11-805F19.4
AHNAK2 ANPEP KRTAP2-3 FJX1 PLPP3 FBXL7 CYB5R3 COL6A3 SPSB1 PYCR1 ANXA2 FAM20C LAMB1 ITPR3 VAX2 CALU GATA6 CPZ RARG SLC39A14 CXCL6 DAG1 SCAF1 LAMA2 RTL8C
HAS3 DBN1 GPR39 TMEM59L TMEM198 MAP4 ADAMTS7 PTMS TPBG DGCR2 PXDN PRSS23 G6PD SULF1 FSCN1 ITGA3 OSMR IRS1 TNC OPLAH TENM3 RAB23 HMGA1 HSPA12A SEC61A1
